Organism: Homo sapiens
Source: miEAA, miRWalk GO mature

microRNAs (2):
hsa-miR-128-3p hsa-miR-27b-3p

microRNA set: GO0001609 g protein coupled adenosine receptor activity
